dapsone
Homo sapiens, DrugCentral

Targets (4):
- G6PD (glucose-6-phosphate dehydrogenase): enzyme
- CYP3A4 (cytochrome P450 family 3 subfamily A member 4): pKi 4.57; enzyme
- HTR6 (5-hydroxytryptamine receptor 6): pKi 6.74; gpcr
- MPO (myeloperoxidase): pIC50 6.38; enzyme
